RT4
Homo sapiens, Harmonizome dataset CCLE Cell Line Gene Expression Profiles

Human urinary bladder transitional cell carcinoma; established from a recurrent well-differentiated transitional papillary tumor of the urinary bladder (clinical stage T2, histological grade G1, treated with gold grains 2 years earlier and diathermy after recurrence 10 months later) of a 63-year-old man in 1968. (BRENDA Tissue and Enzyme Source Ontology, BTO_0002870)

Set type: cell line
Association: gene-cell line associations by differential expression of gene across cell lines
Measurement: gene expression by microarray

High expression (267):
ALDH1L1, ATP1A4, PLA2G2F, LOC284379, FMO9P, CLCA4, BCAT2, TRPV6, NIPAL4, FABP4, ZNF816, ZNF320, CYP4B1, SNX31, SRD5A2, DRD1, CDH26, TSPAN6, ZNF223, MARK1, TBC1D26, ZNF468, ABCB11, KRTAP5-9, SLC38A4,
UGT1A8, CASQ1, CYP2J2, TDH, BTBD16, SULT2A1, UPK1A, ZNF544, ZNF480, HPGD, TPRXL, CST1, AP1G2, JMJD7, PHOSPHO2, DOCK8-AS1, UPK3A, TRAK1, TAS2R41, LPCAT3, GCNT4, ZNF600, SHISA5, MAP4K3, PARD6G,
PCP4L1, ETFA, FGF17, HS3ST5, FDFT1, MAGIX, ACOXL, SYT9, WSCD2, WASL, HELLS, FAM162A, RALGAPA2, SMCP, WHAMM, FYCO1, B3GALNT1, GTF2A1, GGT6, SLC5A7, VSIG2, CROT, MAOA, HOXD1, GJB6,
CD2AP, CDC42EP5, ZNF587B, SLITRK6, CST4, GPD1L, FAM181B, EDARADD, PHLDB3, GML, PGCKA1, LOC284837, TOX3, AKAP7, SPTSSB, CYP51A1, TRIM31, MTMR2, MAP3K5, ZFYVE21, CIMAP3, SHH, LYPD6, ERP27, ADIRF,
ZNF552, BCAS1, SYTL4, SDR42E1, RHOBTB2, GPR15LG, FER1L4, MAB21L3, ACOT11, TRAV24, PNKP, ARHGAP35, LMNTD1, SPOCD1, SOWAHC, SPINK1, ANKDD1A, IVL, DHRS2, XGY2, CTSH, ACAA1, FAM174B, HCAR1, CNGB3,
FANCI, ZNF415, FAM110C, ZFYVE9, PDE8A, SEPTIN8, RADX, TREX2, OR10A4, BHLHE41, CFH, KCNJ15, ACOX1, HNMT, HSD17B4, SCNN1G, WDR77, ZNF440, IL38, S1PR5, VN1R2, RHBG, HOXA13, CYB5A, ATP8B1,
PLA2G2A, UPK2, ABCD3, LPAR2, CFHR2, RAB15, PTGER4, TXLNGY, SRGAP3, THEM6, VGLL1, GJB5, TBX3, ZFY-AS1, RHOU, CSTB, SH3GL2, TGFBR3, PTPRR, DAB1, TFCP2L1, PART1, SLIRP-OT1, THRB, LOC283856,
C19orf48P, TMEM45B, VWF, DUOX1, PPP2R2B, IL1RN, RGS8, CMYA5, FSIP1, ELF5, FBP1, PLIN4, MAST4, ZNF256, PPFIBP2, SYPL1, SLC46A2, HMGCS2, SCN5A, EPHB6, HOOK2, CYP3A7, PVALB, PAPOLA, TNFRSF21,
AKAP19, OR5P3, PIK3C2B, BLCAP, BMP3, SLC25A16, ZNF180, AP1B1, LDAF1, MPZL2, SGPL1, GLTP, MFAP3L, ACKR3, ZDHHC3, ZNF765, ZNF226, APEH, MAPK6, RPS16, HS6ST3, DELEC1, SCNN1B, ZNF331, ZNF701,
UPK3B, MROH2A, HSD17B2, EGLN3, RHBDL2, HOXA11-AS, LOC100507516, BRAF, DBI, KEL, PRB4, PPP1R37, ERMP1, ZNF90, BTBD7, HYAL4, ZNF211, SLC2A8, WDR73, ZNF823, PRDM11, EPAS1, SEC11A, OVGP1, NUTM1,
PPM1N, TTC39B, IQGAP1, PLPP1, PLCE1, CRYGN, WSB2, GRHL3, LOC100505658, ZNF675, UNG, OXGR1, PLA2G4F, ZNF160, ODF2L, LOC340357, HIBCH

Low expression (147):
ZCWPW2, CAPN15, SLC30A4, PDCL, RC3H2, CTH, PCDHB18P, TBC1D24, IFT122, MEF2D, SLC49A3, AADACL2, POMT1, TGFBR1, DCLK3, ARL13B, SYF2, P2RX3, PNMA1, UMODL1, POLE4, B3GAT3, NEUROG3, CERK, INSL5,
SEC61A2, SIK3, UBFD1, NTNG2, LINC00226, TBC1D23, GRAMD1A, ZBTB48, KIAA2013, MBD1, GNB1, GPR174, PRELID3A, NPHP4, PLEKHM3, MAPRE2, MXI1, ARHGAP17, MSN, TP53I13, PRKAB2, POLG2, RAB33B, FAM216A, SLC7A5,
OGG1, IFT38, CEP44, HSPA13, RGS7BP, C1QC, ACAA2, SPOP, ZBTB17, DCP1B, SEPTIN1, PPP2R5B, CEP19, HP1BP3, MAD2L2, JMJD6, ACAP3, CRNN, CLDND1, TBP, KATNAL1, LIFR-AS1, C19orf44, C19orf81, KREMEN2,
SIRT3, CD320, FAM161A, KIFAP3, ANKRD13C-DT, GYPA, TMEM67, IL2, IFI6, CEP164, ZNF385B, WNT8A, PGM2L1, WDR24, JSRP1, FBXO8, CCDC106, MAST3, NME4, LINC00294, ST6GALNAC4, FBXO42, TRPC4, MCF2, SOX12,
DNAJC16, RSRP1, SLC16A1, CLSTN1, SETD6, POLR3A, OR3A2, EMC1, NPTX1, EFHC1, DBP, FKTN, MRPL28, E4F1, SPSB3, MYH3, AQP4, PROX1-AS1, PRRT2, LOC100506713, BCORL1, RTKN, ZNF174, TTC9C, FLYWCH2,
KIR2DL1, TRAV20, TXNRD1, LIN37, LOC340017, WDR19, GDI1, BAIAP2L2, IFT54, POLR3GL, UBXN7, ZNF775, PDXP, WBP2, STX19, B3GNT1, PIP4K2A, LGALS2, IFT80, GID4, STX2, RNF166
